Set: Theophylline
Species: Homo sapiens
Database: Harmonizome dataset HMDB Metabolites of Enzymes
Description: A dimethylxanthine having the two methyl groups located at positions 1 and 3. It is structurally similar to caffeine and is found in green and black tea. (Chemical Entities of Biological Interest Ontology, CHEBI_28177)
Link: http://www.hmdb.ca/metabolites/HMDB01889
Set type: metabolite
Association: protein-metabolite associations by manual literature curation
Measurement: association by literature curation

Genes (17):
ADA, ADORA1, ADORA2A, ADORA2B, CYP1A1, CYP1A2, CYP1B1, CYP2C8, CYP2C9, CYP2D6, CYP2E1, CYP3A4, PDE3A, PDE4A, PDE4B, PDE5A, SLC22A7
